# beta-galactosyl-N-acetylglucosaminylgalactosylglucosyl-ceramide beta-1,3-acetylglucosaminyltransferase activity (GO:0008457)

Organism: Homo sapiens
Source: miEAA, GO Annotations indirect mature

microRNAs (7):
hsa-miR-10a-5p, hsa-miR-192-5p, hsa-miR-21-5p, hsa-miR-215-5p, hsa-miR-30b-5p, hsa-miR-30c-5p, hsa-miR-335-5p
